Organism: Danio rerio
Source: FishEnrichr library GO Biological Process 2018
Set type: genes annotated to a Gene Ontology biological process

Genes (53):
ankrd1b ankrd2 barhl2 batf3 bcl11aa bcl11ab bcl11ba bcl11bb bcor dpf1 dpf2 dpf3 epc2 irak4 kat8 klf13 klf15 klf17 LOC100538333 loxl2b mybl1 nup85 pnx pparg rxrba
rxrbb si:ch211-89o9 si:dkey-182i3 sox12 sox14 sox3 sox5 sox6 sox7 sp5a sp5b sp5l sp8a sp8b spty2d1 supt20h tfcp2l1 tp53 tp73 trip4 tshz3a tshz3b uxt wt1a wt1b
zic2a znf516 znf770

Gene list: sox2
